protein targeting to ER
Homo sapiens, Harmonizome dataset GO Biological Process Annotations 2023

The process of directing proteins towards the endoplasmic reticulum (ER) using signals contained within the protein. One common mechanism uses a 16- to 30-residue signal sequence, typically located at the N-terminus of the protein and containing positively charged amino acids followed by a continuous stretch of hydrophobic residues, which directs the ribosome to the ER membrane and initiates transport of the growing polypeptide across the ER membrane. (Gene Ontology, GO_0045047)

Link: http://amigo.geneontology.org/amigo/term/GO_0045047
Set type: biological process
Association: gene-biological process associations from curated gene annotations
Measurement: association by literature curation

Genes (24):
SGTA, SEC62, CHMP4A, SEC61A1, SPCS1, EDEM1, GET3, SRP54, SPCS2, UBL4A, SEC63, SRPRB, SEC61G, SRPRA, MAN1A1, SRP9, SGTB, BAG6, ZFAND2B, ZFAND2A, GET4, SRP14, SRP72, SPCS3
